# promoter-specific chromatin binding

Organism: Saccharomyces cerevisiae S288C
Source: Gene Ontology annotations
Aspect: molecular function
Evidence codes: IBA biological aspect of ancestor; IDA direct assay

Binding to a section of chromatin that is associated with gene promoter sequences of DNA.

Genes annotated directly (9):
- NUP170 (Nup170p): enables, IDA PMID:23452847
- NRS1 (Nrs1p): enables, IDA (part of cellular response to nitrogen starvation; part of positive regulation of transcription by RNA polymerase II; occurs in chromatin; has input PCL1; has input CLN2) PMID:35239649
- SEC28 (coatomer subunit epsilon): enables, IDA (has input ENO2) PMID:27184763
- TAF10 (Taf10p): enables, IBA
- TDH2 (glyceraldehyde-3-phosphate dehydrogenase (phosphorylating) TDH2): enables, IDA (has input ENO2) PMID:27184763
- SPT10 (Spt10p): enables, IDA PMID:15882620
- RPA190 (DNA-directed RNA polymerase I core subunit RPA190): enables, IDA (has input ENO2) PMID:27184763
- EAF3 (Eaf3p): enables, IBA
- PAB1 (polyadenylate-binding protein): enables, IDA (has input GAL1) PMID:27184763; IDA (has input ENO2) PMID:27184763

Identifier: GO:1990841
Parent terms: is a chromatin binding
